# SNAP receptor activity

Organism: Canis lupus familiaris
Source: Gene Ontology annotations
Aspect: molecular function
Evidence codes: IBA biological aspect of ancestor; IEA electronic annotation

Acting as a marker to identify a membrane and interacting selectively with one or more SNAREs on another membrane to mediate membrane fusion.

Genes annotated directly (2):
- A0A8I3S4Q3: enables, IBA
- VAMP8 (vesicle associated membrane protein 8): enables, IBA

Genes annotated directly: enables, IEA; IBA (15):
- STX4 (syntaxin 4)
- STX5 (syntaxin 5)
- STX1B (syntaxin 1B)
- BNIP1 (BCL2 interacting protein 1)
- STX2 (syntaxin 2)
- A0A8I3RU45
- STX11 (syntaxin 11)
- STX18 (syntaxin 18)
- GOSR2 (golgi SNAP receptor complex member 2)
- STX10 (syntaxin 10)
- STX12 (syntaxin 12)
- STX19 (syntaxin 19)
- STX1A (syntaxin 1A)
- STX16 (syntaxin 16)
- STX17 (syntaxin 17)

Genes annotated directly: enables, IBA; IEA (7):
- SNAP23 (synaptosome associated protein 23)
- STX8 (syntaxin 8)
- YKT6 (YKT6 vesicular SNARE protein)
- SNAP29 (synaptosome associated protein 29)
- USE1 (unconventional SNARE in the ER 1)
- BET1L (Bet1 golgi vesicular membrane trafficking protein like)
- LOC119866770 (vesicle transport through interaction with t-SNAREs homolog 1B-like)

Genes annotated directly: enables, IEA (13):
A0A8I3N4W0, STX3, GOSR1, VAMP7, A0A8I3RTL1, VAMP4, A0A8I3NYT3, STX6, VTI1B, VTI1A, SNAP25, STX7, SNAP47

Identifier: GO:0005484
Synonyms: SNARE
Parent terms: is a protein-macromolecule adaptor activity; part of fusogenic activity
